Organism: Homo sapiens
Source: miEAA, GO Annotations indirect mature

microRNAs (120):
hsa-miR-4293, hsa-miR-26a-5p, hsa-let-7e-5p, hsa-miR-142-3p, hsa-miR-6785-5p, hsa-miR-9-5p, hsa-miR-590-3p, hsa-miR-1910-3p, hsa-miR-3171, hsa-miR-6514-3p, hsa-miR-4755-5p, hsa-miR-197-5p, hsa-miR-6134, hsa-miR-4786-5p, hsa-miR-4514, hsa-miR-5186, hsa-miR-7977, hsa-miR-548bb-3p, hsa-miR-379-5p, hsa-miR-455-3p, hsa-miR-4748, hsa-miR-3132, hsa-miR-3926, hsa-miR-7106-5p, hsa-miR-26b-5p,
hsa-miR-3689b-3p, hsa-miR-6856-5p, hsa-miR-6849-3p, hsa-miR-548d-3p, hsa-miR-7847-3p, hsa-miR-3689d, hsa-miR-6780b-3p, hsa-miR-623, hsa-miR-3148, hsa-miR-4780, hsa-miR-149-3p, hsa-miR-6499-3p, hsa-let-7b-5p, hsa-miR-548h-3p, hsa-miR-6847-3p, hsa-miR-4470, hsa-miR-6808-5p, hsa-miR-6880-5p, hsa-miR-411-3p, hsa-miR-6511b-5p, hsa-miR-4695-5p, hsa-miR-548ac, hsa-miR-4284, hsa-miR-6851-5p, hsa-miR-627-3p,
hsa-miR-3938, hsa-miR-211-5p, hsa-miR-3913-5p, hsa-miR-4267, hsa-miR-4464, hsa-miR-5006-3p, hsa-miR-3192-3p, hsa-miR-4502, hsa-miR-490-3p, hsa-miR-7851-3p, hsa-miR-3689c, hsa-miR-887-5p, hsa-miR-6124, hsa-miR-3192-5p, hsa-miR-3190-5p, hsa-miR-6883-5p, hsa-miR-6086, hsa-miR-30b-3p, hsa-miR-4524b-3p, hsa-miR-6511a-5p, hsa-miR-6513-5p, hsa-miR-548z, hsa-miR-6773-5p, hsa-miR-214-5p, hsa-miR-548as-3p,
hsa-miR-30c-1-3p, hsa-miR-6788-5p, hsa-miR-1827, hsa-miR-204-5p, hsa-miR-6811-5p, hsa-miR-6780a-5p, hsa-miR-4804-3p, hsa-miR-6854-5p, hsa-miR-3529-5p, hsa-miR-24-3p, hsa-miR-4692, hsa-miR-1273h-5p, hsa-miR-1228-3p, hsa-miR-6893-5p, hsa-miR-942-3p, hsa-miR-4728-5p, hsa-miR-7162-3p, hsa-miR-548s, hsa-miR-3122, hsa-miR-124-3p, hsa-miR-30c-2-3p, hsa-miR-6811-3p, hsa-miR-194-5p, hsa-miR-6758-5p, hsa-miR-450a-1-3p,
hsa-miR-3689a-3p, hsa-miR-377-5p, hsa-miR-940, hsa-miR-6516-5p, hsa-miR-4722-5p, hsa-miR-3612, hsa-miR-650, hsa-miR-4768-3p, hsa-miR-342-3p, hsa-miR-2467-3p, hsa-miR-6771-3p, hsa-miR-4762-3p, hsa-miR-6799-5p, hsa-miR-665, hsa-miR-4537, hsa-miR-6755-5p, hsa-miR-6779-5p, hsa-miR-379-3p, hsa-miR-4649-3p, hsa-miR-6724-5p

microRNA set: coenzyme A catabolic process (GO:0015938)
